Gene list: layer 3 of FCx
Species: Mus musculus (genes given as human orthologs)
Database: Harmonizome dataset Allen Brain Atlas Adult Mouse Brain Tissue Gene Expression Profiles
Set type: tissue
Association: gene-tissue associations by differential expression of gene across tissues
Measurement: gene expression by in situ hybridization

High expression (557):
EIF3C, IMP3, PPP1R21, LIN7B, PCSK2, ATRX, BCAS2, VAPA, SHANK2, R3HDM4, FKBP15, WDR48, HNRNPU, TRAK2, CASC3, METTL3, GNL2, KCNV1, FAM131B, LRRC4C, RALGAPA1, SRPK2, RBM34, SHISA5, PAK1,
CTNND2, FSCN1, DLGAP2, DYNC1H1, GABRA1, CAPN5, CAMSAP2, BOD1, ATG9A, BRK1, RELCH, GATAD2B, POLB, CACNB1, DNAJA2, ATP8B2, DCTN3, TXN2, RAB11FIP2, CTU1, PACS1, ABHD14A, GNB1, ZNF43, BMF,
SORL1, GOLGA2, OLFM2, STAP1, CYRIB, ZWINT, TPPP, RANBP3, HERC3, APLP2, ATP2A2, IRF2BPL, SPIN1, NDRG3, TMEM14A, RBM5, CHD5, MAP3K10, TECPR2, RAB1A, CHRM3, ARPP19, KATNAL1, FBXO22, PEBP1,
OPCML, SH3BGRL3, CORO1B, HSPBP1, UBR3, RAB6A, TTLL11, PCLO, ULK4, EXTL1, PRKCB, ATL2, PAK5, DACT2, BMP1, HKDC1, ZNF771, CDC26, DPY19L1, TTC13, USP12, OXSM, GADD45A, EVC2, CREG2,
CACNG3, ATOH8, NOL4, CELSR2, NAPA, KCNB1, PCDH10, TMEM42, CUX2, MRAS, TRPV2, BSN, MAN1A2, ACSM3, DPP3, TPR, KLHL2, PCID2, CABIN1, MAP6, UXS1, PPME1, RNF146, HES5, ACVR1B,
MYO9A, RAPH1, KLK5, PPP1R37, ARHGAP32, CFAP36, KLF12, ZDHHC24, SGSM3, EMC4, PGK1, UNC50, TMEM63C, OSTM1, TUBGCP6, DNASE1L2, SV2B, TNNC1, PSMD8, UBE2B, NCDN, RBM7, MYO18A, CTDP1, RNF216,
STARD8, UBE4B, MARCHF6, INPP5D, KRT77, DPF1, UBE2G1, SNW1, HPGDS, MAN1C1, ATP8A1, ZFAND1, PPM1K, NT5C, RPAP3, PLA2G4E, AP4S1, C2orf69, CDK8, WWC1, COMMD3, CEBPE, TNKS2, CCT5, CYFIP2,
NRN1L, PREX1, RTL6, TMEM38A, CYB5D1, TNFRSF11A, TRIM2, TM4SF5, NME7, SLC5A8, ACTR1A, ADAP1, NCF2, SLC9A9, ZBTB45, MRPS17, GNL1, FXYD7, CASP16P, CKAP5, YTHDF1, ALOXE3, RPE, SEL1L, FGFR1OP2,
CHMP7, ROCK1, XPO5, DMAC1, TRUB2, ADNP, GPR158, DNAJC14, UBTD2, VPS45, RRAGD, EGLN1, VPS26C, TUBGCP2, ZNF25, PPP2R2C, EPOP, ZDHHC8, MAGI2, SPTAN1, UTP25, SEC11A, SNX13, POLDIP2, GLT8D2,
EXD2, CDK11A, PEX26, DOLPP1, PPIC, C15orf40, C5orf34, PRADC1, ZNF239, LRP11, NLGN1, STARD3, SOAT2, CGGBP1, GPR26, TMEM151A, CATSPERZ, DLGAP3, NUDT3, SUSD4, SMIM7, UBE2E1, HSPA2, SAE1, ZBTB18,
SRSF6, KLF10, RAPGEF1, VCP, TSN, CDCA8, PGBD5, LIMCH1, RBP2, ZGPAT, KALRN, CHMP4C, NCOR2, PGM2L1, FHOD3, TADA1, BORCS6, ZDHHC16, PROCR, ARIH2, IGFN1, RNF169, MFAP1, TPD52L2, KLHL28,
MRPL38, GRK6, CETN1, FUBP3, MAT2B, G2E3, ADAM15, DTWD1, ZNF770, XPNPEP1, DHH, POLR2G, GDAP1L1, TMEM121, PSMB10, RAB12, SYTL2, IFRD1, FRS2, ITSN2, ZNF507, CXCL17, MBOAT2, WDR12, RNF126,
GSG1L, PRM3, GIPC1, NECTIN3, LARP6, TMEM222, ST6GAL2, IL1RAPL2, UVRAG, CSGALNACT1, SFXN3, DMTN, TMEM106B, EVI5, ITPA, TLNRD1, ACAP3, ZNF688, LTK, TRIM11, DMGDH, CTNNA2, MELK, KLHDC1, CCDC88A,
XAB2, MAPK4, NOAZFP, IPO7, EGFL6, SELENOK, DGKI, EFHD2, GRIA3, KCNH7, LRRC73, EP300, SPPL2C, TCEAL9, FKRP, OTUD4, VGLL4, NRN1, KLHL31, LMTK2, FBXL2, SMURF2, RNF145, ARNT2, KCNMA1,
STUM, OSBPL8, CHKA, ANGEL1, RDM1, PUSL1, EPB41L2, RASSF3, SMTNL1, MRPL40, TGM6, SMARCC1, MIDN, NWD2, NSD3, FYRD1, FAM228A, RASGEF1B, HACE1, GOPC, LACTB2, RAB17, CDK10, YWHAH, EXT2,
HEG1, SPEG, CCIN, GRAMD1B, ZNF76, SSNA1, TOR1AIP2, NKAPL, TTC23, ZFAND4, PRDM15, LRRC41, SAFB, EPHB6, GNRHR, CACNB3, ZBTB42, PDZRN3, PDLIM7, BRAP, RPS6KA3, RASAL2, VPS13B, JDP2, SETD2,
WDR26, STAT4, IER5L, CTDNEP1, KBTBD12, CDC40, ECHDC2, ARFIP2, UGT1A6, KRT34, PPP3CA, IGSF8, PIP4K2A, SYNGR4, TG, VIRMA, BOLA1, ART1, RB1, LAMP5, RTBDN, ZC2HC1A, CDC42SE2, HMGCR, EIF2B1,
BRME1, CAMTA2, CCL1, TPI1, SORBS2, RNF103, MRPL48, ARL16, PDCD4, ZNF143, GAPVD1, IRF2, MYBPHL, DUSP9, IGFBP6, ZNF260, BICDL2, DDX46, TMED9, SPAG7, DLGAP1, TIPE2, TRIM44, DLG3, POP1,
MLLT3, CELF3, SPRY2, MPHOSPH9, KBTBD7, HOXC12, H1-3, SUSD5, PDAP1, DUSP18, TNFAIP6, FBXO34, AP1AR, SELENOW, SHISA4, TJP1, SIRPA, SH2B2, WSB2, ATP1A1, PCGF2, ENSA, UQCC4, MYSM1, FAM124A,
EVC, CDK17, ATXN3, DENND4A, SCUBE1, PALMD, RGS20, TGFBR3, CCDC9, MIER2, CDH10, NEURL1, SIDT1, DPP8, ADRA1D, TRAPPC11, MYH10, ARFGAP2, NUMB, BAZ2A, TRIM6, ROBO2, ARL15, ZSCAN12, PSMB3,
PTGES, ARFIP1, POP5, HCFC2, ABCD2, KAT2A, OIP5, CBX6, DNAJC13, DR1, AGAP2, SLC61A1, UBE2D1, RNF214, PUM2, SH2D4B, SRA1, DCAF12L2, LDLRAD4, OCIAD2, MED25, BTRC, MPV17, TMED6, CTBS,
INSM2, CDH12, TBL1XR1, CAP1, CFAP90, PIK3C2G, FRRS1L, TAF5L, CAP2, KCNB2, THPO, ENPP2, DYM, FBXO21, CASK, RXYLT1, NGEF, GMEB2, SNUPN, KLC1, MLIP, BNIP5, QRICH1, SLC35G6, ZMYND8,
ARID4A, ARPC2, FAM171B, MST1R, RAB33A, WHR1, ZC3H18

Low expression (651):
LRRC52, OR1N2, CFAP206, IGF2, KRT8, ZNF423, HCAR2, ANXA9, RTEL1, IFRD2, FGFR4, SEMA3B, CPT1A, UGT2B28, CXCL10, EXD1, FNTA, GRIN2D, RNF152, TACR3, COLEC10, TULP4, MAGEE2, LAT, CEP70,
LEFTY2, DNALI1, MLANA, ZBTB14, GNPNAT1, GPC4, GJD3, GLTP, VPS13C, CA9, GJD4, CTPS1, BLOC1S5, INTS9, SLC36A4, IZUMO3, SOX10, SCYL1, OPN1SW, CFI, CCDC137, TNNI3, NR2E3, C2CD2, ESYT1,
MUSTN1, HEPACAM, RYR3, A1BG, OXT, MAGEH1, DPM3, SLC24A5, TRIM59, IRAG1, DSG3, LRRC69, CD81, GALR1, LY75, FEZ1, ASTL, MPDU1, APEH, KLKB1, BTD, DENND5A, SLC18A1, NGFR, ZNF219,
RHOG, PEG3, EPGN, CENPQ, ELMOD3, SGCG, OLIG1, PIPOX, R3HDML, PDGFRB, CD248, HOPX, QDPR, ATP5PF, MYBL1, MMP28, PACS2, CFDP1, TSPO, SLC4A2, HOXB8, SLC6A3, SHCBP1L, NDUFV3, TMPRSS11D,
TSPAN2, CYP26B1, GJC3, KLRD1, SLC19A1, CERS2, CORO1C, FBLN1, SLC13A1, PICALM, SEMA6D, NFE2L3, CRB1, ERICH6, KRT16, ATP5F1A, LY6G5B, TMEM242, MAD1L1, PNCK, RPL14, CASQ1, SLC34A3, SIRT2, SLC17A6,
GPHN, PACSIN2, NDRG1, SCARF1, PDE9A, GATM, OTP, OPTN, AAMDC, ALKBH3, TMEM63A, GLO1, CENPF, GRIK1, A2M, BCAS1, PTDSS2, OSBPL9, G3BP1, MTRR, WSCD1, CHST2, VWA1, LMO1, TRPM3,
SEMA5B, DAPL1, NELL1, PRSS37, GARS1, DKK1, TMEM50B, CDK20, SLC24A1, RPS7, ECE2, LAMP1, SLC4A7, IZUMO1, CPB1, RXRB, PTPN18, CLEC12A, NR4A2, PRRC2C, ADGRG6, PLP1, MAP4K4, PRPF4, DAPK2,
SLC4A4, MRPS22, STK32A, PLEKHG3, CLDN5, TTYH2, TBC1D12, LMBR1L, SPMIP9, GGN, RCAN3, QKI, CIDEB, KIF5B, VAV1, SLC9A7, SLC6A18, CATSPERB, ABHD14B, MICU2, SLC38A4, ARRDC3, MTSS2, PPOX, SLC29A1,
SLC38A1, MAP2K6, TATDN2, SLC2A5, TRPC4AP, ASPN, ANKRD65, HCRTR1, SLC6A4, TBC1D2B, CAST, IL21, C3AR1, TACR1, MGAT1, RPS24, CSRP1, FGFR2, MYO1C, C6orf141, FAM227B, GCNT3, EPS8L1, FAM217A, KRT25,
CATSPERG, PLLP, NGDN, NOP56, NDUFS8, AK8, CDS2, AMN, TBPL2, OLFML1, TAS2R60, SEMA4G, TEKT4, DPP6, SLC6A9, CCNK, PIGP, RCL1, IDH3A, DDX39A, SYNCRIP, MAGEL2, LGALS8, CYP7A1, SLC23A2,
SDR16C5, FASN, MBP, TMC1, TRAPPC3L, RANBP6, NIPSNAP3A, NR1H3, IGSF10, MRPL39, SLCO3A1, KCNJ16, BCAN, SDR39U1, BSG, TMEM219, CCDC6, EMP1, ASPA, UBE2L3, WDR55, SLC39A11, MTRES1, TMEM9, ABCA9,
MALL, TGFB3, B3GALT5, ZNF608, KICS2, GAB1, HIGD1A, DUSP11, SRSF2, NFYC, SLC4A8, SRCAP, TRHR, RAB3IL1, TECR, HOXD10, DIP2A, ENKD1, MKI67, TRAP1, DCTD, RNF213, RASGRF1, GNB2, FGFR1,
SPMIP10, ZDHHC20, ERMAP, SVOPL, FLNA, TEAD2, ARTN, PEPD, CA2, SLC44A1, TPPP3, PAX3, ETFA, CLDN1, OR4C3, UGT8, GLIS3, MAP1B, UNC5B, AMIGO2, MKLN1, CD300LF, CARHSP1, PNPO, IRF6,
CD99L2, MRPL4, TSHZ2, GPR137, GALNT1, LRSAM1, CAV1, WDR86, CRYAB, MYL6, IRAK1, ANK1, LMX1B, PLA2G7, DCN, TMLHE, RHOBTB3, PLXDC1, TTC12, SLC6A12, RPH3AL, RNF208, ARHGAP5, BCAT1, ST8SIA4,
ENDOD1, ATP13A5, APP, BLMH, OSBPL1A, PAPOLA, MR1, KCNJ13, MAG, DAAM2, JUN, RET, CCNA1, LMO2, NRSN2, CHRM5, UCKL1, UBN2, ELF2, GPR101, S100A16, ORC3, FUNDC2, EVPL, ITPR2,
BCKDHB, ASCL2, SIAH3, GJA1, MSX1, PLCD1, PLEKHH1, NFX1, ZP2, FRMD4A, UNC93A, UNC80, CCP110, EML6, PFKFB1, MOG, FH, NEK5, TBKBP1, FRMD4B, ITSN1, SLC12A2, KCTD5, EMG1, HDAC8,
PHGDH, ALDH1L1, CD93, MAP2, PNMA8B, RAB30, MRPS35, GPRC5B, SMIM20, LATS2, NIPAL4, SLC25A3, C5, GAS6, PDILT, SEMA6A, RASSF2, FGF20, AMPD3, REC8, ANXA2, RFK, ABHD15, STARD5, OPALIN,
PYCR3, CNTFR, MMP8, PTGDS, NDUFV2, UQCRC1, CEP290, FASTKD4, NRF1, ELAVL3, INPP4B, AMFR, OTOA, IMMP2L, SFPQ, SLC25A12, ARL9, SLC35E4, PAGR1, TPT1, POFUT2, MME, ZNRD2, BEX1, RHCG,
XKR9, TM2D3, LGMN, CRYGB, AHCY, NEU4, ADCY7, GC, ORMDL3, TBC1D4, CIAO1, CBFB, KANK2, ADAMTS14, CLDND2, NEFH, ANKH, STX18, PPFIBP2, ABCC2, PAPSS2, CLPTM1L, FAM162A, MIS18BP1, HAND1,
PRRX2, RAB3GAP1, CHRNA10, IRF1, CLIC6, MBD5, GBX2, ADCY8, CAPNS1, SLC2A1, SLC25A13, STARD9, MAGED1, MOBP, MNS1, EFHD1, GSDME, OTOS, CDHR4, RALGDS, BTG1, POLR2M, MED12, MKRN1, CLEC1B,
MPND, CNOT6, NPBWR1, OS9, SLC6A16, VDAC3, ENPP6, SCAF11, SLC28A3, ALDH5A1, GFRA1, IL18RAP, FFAR2, ENTREP1, CNMD, SH3BP1, CBX3, TKFC, SETD7, FREM1, TCF7L2, CDH2, SERPINI2, YTHDF2, INSIG1,
NDUFAF1, CLDN11, NTN1, ADAMTS1, ATAD2B, SLC22A6, CDH3, PBX1, FSTL1, LAMB2, ACSM5, ZXDC, UPK3B, NUDT1, RNF128, PTPRB, DTX3, CHRNA1, APOBEC3B, TOP2A, EIF2B4, MBTD1, NDRG2, ARHGEF10, ETS1,
GRINA, NOL7, LHX1, VRK2, PLTP, PASK, DTNA, NCS1, IL4R, ACSBG1, ADAMTS2, SLC25A11, KLHL24, PI4K2B, GABRP, MAFK, CREB5, MFSD6L, SCARB2, CD9, CD82, DBI, ZNF226, CAPZA1, TAAR5,
HSD17B12, IGFBP3, ACTA2, EPB41L3, OCLN, ZHX3, HAGHL, SSR3, DNAH10, FAM120B, SAMD3, USP24, PDGFRA, NAP1L5, CLIC4, PIWIL4, NR3C2, GRIP2, PDXK, LRRC1, ASGR1, ARMH4, GNPAT, RBPMS2, FBRS,
HMGCS2, HTR1B, GCLC, SPAG16, TMEM184B, CDH17, ZBTB20, CRELD1, SLC26A1, PCDHGC4, OSBPL6, ILDR1, CTSV, MMP2, NMNAT2, ANKRD29, TEKT1, GCKR, TUBB3, TSPAN9, SLC67A1, MARCHF2, ANKFN1, FBXO5, ACHE,
KIDINS220, SERINC5, CTSC, SMS, ABAT, ECHS1, ARMH3, GSK3B, PMP22, P2RY14, BCS1L, ATP2C1, RHPN2, TOB1, COPB2, STMN4, TTLL6, BAZ2B, MRPL20, PADI6, DIDO1, BLCAP, KCNA10, GABARAP, CDH4,
TRMT2B
